Organism: Homo sapiens
Source: miEAA, GO Annotations indirect mature

microRNAs (157):
hsa-miR-106b-5p, hsa-miR-1207-5p, hsa-miR-122-5p, hsa-miR-1228-5p, hsa-miR-122b-5p, hsa-miR-124-3p, hsa-miR-1247-3p, hsa-miR-1258, hsa-miR-1265, hsa-miR-1266-3p, hsa-miR-1273h-3p, hsa-miR-1277-5p, hsa-miR-1303, hsa-miR-1304-3p, hsa-miR-1306-5p, hsa-miR-1321, hsa-miR-142-3p, hsa-miR-17-5p, hsa-miR-1827, hsa-miR-18a-5p, hsa-miR-18b-5p, hsa-miR-190a-3p, hsa-miR-193b-5p, hsa-miR-197-3p, hsa-miR-20a-5p,
hsa-miR-20b-5p, hsa-miR-2115-5p, hsa-miR-218-5p, hsa-miR-219b-3p, hsa-miR-2392, hsa-miR-2467-3p, hsa-miR-29a-3p, hsa-miR-302a-3p, hsa-miR-302b-3p, hsa-miR-302c-3p, hsa-miR-302d-3p, hsa-miR-302e, hsa-miR-302f, hsa-miR-30a-5p, hsa-miR-30b-5p, hsa-miR-30c-5p, hsa-miR-30d-5p, hsa-miR-30e-5p, hsa-miR-3120-5p, hsa-miR-3121-3p, hsa-miR-3123, hsa-miR-3166, hsa-miR-3176, hsa-miR-3183, hsa-miR-3187-3p,
hsa-miR-3190-5p, hsa-miR-342-3p, hsa-miR-34b-3p, hsa-miR-3652, hsa-miR-3664-5p, hsa-miR-3678-3p, hsa-miR-3714, hsa-miR-372-3p, hsa-miR-373-3p, hsa-miR-377-5p, hsa-miR-381-5p, hsa-miR-3910, hsa-miR-3919, hsa-miR-3922-3p, hsa-miR-3976, hsa-miR-410-3p, hsa-miR-411-5p, hsa-miR-4254, hsa-miR-4279, hsa-miR-4280, hsa-miR-4430, hsa-miR-4435, hsa-miR-4453, hsa-miR-4510, hsa-miR-4522,
hsa-miR-4537, hsa-miR-4538, hsa-miR-455-3p, hsa-miR-4649-3p, hsa-miR-4649-5p, hsa-miR-4701-5p, hsa-miR-4716-5p, hsa-miR-4722-5p, hsa-miR-4723-3p, hsa-miR-4735-3p, hsa-miR-4736, hsa-miR-4737, hsa-miR-4739, hsa-miR-4755-3p, hsa-miR-4756-5p, hsa-miR-4763-3p, hsa-miR-4771, hsa-miR-4772-3p, hsa-miR-4781-3p, hsa-miR-483-5p, hsa-miR-484, hsa-miR-498-5p, hsa-miR-5011-5p, hsa-miR-504-3p, hsa-miR-506-3p,
hsa-miR-513a-5p, hsa-miR-516a-3p, hsa-miR-516b-3p, hsa-miR-519a-3p, hsa-miR-519b-3p, hsa-miR-519c-3p, hsa-miR-519d-3p, hsa-miR-520a-3p, hsa-miR-520b-3p, hsa-miR-520c-3p, hsa-miR-520d-3p, hsa-miR-520e-3p, hsa-miR-548s, hsa-miR-5589-3p, hsa-miR-5690, hsa-miR-588, hsa-miR-603, hsa-miR-6083, hsa-miR-6086, hsa-miR-6127, hsa-miR-6129, hsa-miR-6130, hsa-miR-6133, hsa-miR-615-5p, hsa-miR-618,
hsa-miR-629-3p, hsa-miR-635, hsa-miR-636, hsa-miR-6499-3p, hsa-miR-651-3p, hsa-miR-651-5p, hsa-miR-6510-3p, hsa-miR-6516-5p, hsa-miR-655-5p, hsa-miR-660-3p, hsa-miR-665, hsa-miR-6720-3p, hsa-miR-6729-5p, hsa-miR-6730-5p, hsa-miR-6769b-3p, hsa-miR-6774-5p, hsa-miR-6808-5p, hsa-miR-6820-5p, hsa-miR-6832-5p, hsa-miR-6888-3p, hsa-miR-6890-3p, hsa-miR-6890-5p, hsa-miR-6893-5p, hsa-miR-7111-3p, hsa-miR-7150,
hsa-miR-7162-5p, hsa-miR-7704, hsa-miR-7977, hsa-miR-8485, hsa-miR-93-5p, hsa-miR-940, hsa-miR-98-5p

microRNA set: type I interferon receptor activity (GO:0004905)
